# mannosyltransferase complex

Organism: Schizosaccharomyces pombe
Source: Gene Ontology annotations
Aspect: cellular component
Evidence codes: IBA biological aspect of ancestor

A complex that possesses mannosyltransferase activity.

Genes annotated directly (2):
- gpi18 (dolichyl-phosphate-mannose--glycolipid alpha-mannosyltransferase PIGV): part of, IBA
- pga1 (GPI-mannosyltransferase II complex subunit Pga1): part of, IBA

Further genes annotated to more specific terms (10):
- anp1 (mannan polymerase I complex subunit Anp1)
- dpm1 (dolichyl-phosphate beta-D-mannosyltransferase catalytic subunit Dpm1)
- dpm2 (dolichol-phosphate mannosyltransferase regulatory subunit Dpm2)
- dpm3 (dolichol-phosphate mannosyltransferase subunit 3)
- gma12 (Golgi alpha-1,2-galactosyltransferase Gma12)
- gmh4 (alpha-1,2-galactosyltransferase Gmh4)
- gpi14 (pig-M family mannosyltransferase)
- mnn9 (mannan polymerase complex subunit Mnn9)
- och1 (Golgi alpha-1,6-mannosyltransferase Och1)
- pbn1 (GPI synthesis protein pig-X)

Identifier: GO:0031501
Parent terms: is a intracellular protein-containing complex; is a transferase complex
Child terms with annotated genes: mannan polymerase complex (5); dolichol-phosphate-mannose synthase complex (3); glycosylphosphatidylinositol-mannosyltransferase II complex (2); glycosylphosphatidylinositol-mannosyltransferase I complex (2)
